Organism: Homo sapiens
Source: Enrichr library DisGeNET
Set type: genes associated with a disease
Resource: https://www.disgenet.org

Genes (92):
- DELEC1
- ABCG2 (ATP binding cassette subfamily G member 2 (JR blood group))
- ACAD8 (acyl-CoA dehydrogenase family member 8)
- AGTR1 (angiotensin II receptor type 1)
- AMER1 (APC membrane recruitment protein 1)
- APC (APC regulator of Wnt signaling pathway)
- ARHGAP24 (Rho GTPase activating protein 24)
- ARHGEF28 (Rho guanine nucleotide exchange factor 28)
- BCL2 (BCL2 apoptosis regulator)
- BHLHA15 (basic helix-loop-helix family member a15)
- BMI1 (BMI1 proto-oncogene, polycomb ring finger)
- BRAF (B-Raf proto-oncogene, serine/threonine kinase)
- BRCA1 (BRCA1 DNA repair associated)
- CCND2 (cyclin D2)
- CD163 (CD163 molecule)
- CDKN2A (cyclin dependent kinase inhibitor 2A)
- CFL1 (cofilin 1)
- CLDN4 (claudin 4)
- COMMD3-BMI1 (COMMD3-BMI1 readthrough)
- CRIPTO (cripto, EGF-CFC family member)
- CTSB (cathepsin B)
- CYP1B1 (cytochrome P450 family 1 subfamily B member 1)
- CYTOR (cytoskeleton regulator RNA)
- EGFR (epidermal growth factor receptor)
- ERBB2 (erb-b2 receptor tyrosine kinase 2)
- EZH2 (enhancer of zeste 2 polycomb repressive complex 2 subunit)
- FGF8 (fibroblast growth factor 8)
- FN1 (fibronectin 1)
- FRAT1 (FRAT regulator of Wnt signaling pathway 1)
- GORASP1 (golgi reassembly stacking protein 1)
- H2AX (H2A.X variant histone)
- HSPB1 (heat shock protein family B (small) member 1)
- HSPB2 (heat shock protein family B (small) member 2)
- HSPB3 (heat shock protein family B (small) member 3)
- IGF1 (insulin like growth factor 1)
- IGFBP5 (insulin like growth factor binding protein 5)
- IP6K1 (inositol hexakisphosphate kinase 1)
- KDM6B (lysine demethylase 6B)
- KRAS (KRas proto-oncogene, GTPase)
- KRT13 (keratin 13)
- KRT4 (keratin 4)
- LEPQTL1 (Leptin, serum levels of)
- LGALS7 (galectin 7)
- LGALS7B (galectin 7B)
- LMO4 (LIM domain only 4)
- MAP2K4 (mitogen-activated protein kinase kinase 4)
- MEN1 (menin 1)
- MIR31 (microRNA 31)
- MMP1 (matrix metallopeptidase 1)
- MMP20 (matrix metallopeptidase 20)
- MMP25 (matrix metallopeptidase 25)
- MMP7 (matrix metallopeptidase 7)
- MT-CO2 (mitochondrially encoded cytochrome c oxidase II)
- MUC1 (mucin 1, cell surface associated)
- MUC5AC (mucin 5AC, oligomeric mucus/gel-forming)
- MUC6 (mucin 6, oligomeric mucus/gel-forming (gene/pseudogene))
- NOTCH1 (notch receptor 1)
- PDCD4 (programmed cell death 4)
- PDHX (pyruvate dehydrogenase complex component X)
- PDLIM7 (PDZ and LIM domain 7)
- PDX1 (pancreatic and duodenal homeobox 1)
- PKM (pyruvate kinase M1/2)
- PLAU (plasminogen activator, urokinase)
- PLG (plasminogen)
- PRL (prolactin)
- PTGS2 (prostaglandin-endoperoxide synthase 2)
- RACK1 (receptor for activated C kinase 1)
- RASSF1 (Ras association domain family member 1)
- RELA (RELA proto-oncogene, NF-kB subunit)
- RET (ret proto-oncogene)
- RIPK2 (receptor interacting serine/threonine kinase 2)
- RRM2B (ribonucleotide reductase regulatory TP53 inducible subunit M2B)
- S100A4 (S100 calcium binding protein A4)
- S100A9 (S100 calcium binding protein A9)
- SDHB (succinate dehydrogenase complex iron sulfur subunit B)
- SFN (stratifin)
- SKP2 (S-phase kinase associated protein 2)
- SLC39A6 (solute carrier family 39 member 6)
- SMAD4 (SMAD family member 4)
- SOCS1 (suppressor of cytokine signaling 1)
- SPINK1 (serine peptidase inhibitor Kazal type 1)
- STAT5A (signal transducer and activator of transcription 5A)
- STAT5B (signal transducer and activator of transcription 5B)
- SYT1 (synaptotagmin 1)
- TGFB1 (transforming growth factor beta 1)
- TNC (tenascin C)
- TP53 (tumor protein p53)
- TP73 (tumor protein p73)
- VEGFA (vascular endothelial growth factor A)
- VTN (vitronectin)
- WNK1 (WNK lysine deficient protein kinase 1)
- ZIC1 (Zic family zinc finger 1)

Gene set: Intraepithelial Neoplasia
